Organism: Mus musculus
Source: TFLink, small- and large-scale evidence

Targets (1):
- Pcx (pyruvate carboxylase)

Transcription factor: Rxrb (retinoid X receptor beta)
